# Cerebral Atherosclerosis

Organism: Homo sapiens
Source: DisGeNET, all sources
Class: Disease or Syndrome

Score below 0.1, mostly text-mined (11):
APOE, TSPO, CRP, IL1A, MMP9, MTHFR, PON1, VEGFA, GSTO1, MIR126, MIR143

UMLS: C0007775
